Influenza Infection
Homo sapiens, Harmonizome dataset Reactome Pathways 2014

An acute viral infection of the respiratory tract, occurring in isolated cases, in epidemics, or in pandemics; it is caused by serologically different strains of viruses (influenzaviruses) designated A, B, and C, has a 3-day incubation period, and usually lasts for 3 to 10 days. It is marked by inflammation of the nasal mucosa, pharynx, and conjunctiva; headache; myalgia; often fever, chills, and prostration; and occasionally involvement of the myocardium or central nervous system. (Experimental Factor Ontology, EFO_0001669)

Link: http://www.reactome.org/PathwayBrowser/#/R-HSA-168254
Set type: pathway

Genes (140):
NUP210, RPS4X, POLR2G, RPL36, POLR2H, NUP133, KPNB1, RPL13A, RPL11, PABPN1, RAN, RPL38, RPL22, RPL37A, RPL23A, RPS23, POLR2C, NUP88, RPL26, RPL15, GRSF1, RPS12, POM121, UBA52, SLC25A6,
RPLP1, RPLP0, CANX, RPS2, RPL4, POLR2D, RPS29, POLR2E, POLR2I, RPS15A, RPS28, NUP42, GTF2F2, SEH1L, KPNA1, RPSA, POLR2B, RPS11, RPL21, RPL9, NUP62, RPS20, RPL23, NUP153, NUP93,
RPS27, RPL32, RAE1, RPL10, EIF2AK2, RPS10, RPS18, RPS4Y1, CALR, NUP205, NUP107, RPS7, RPL24, RPL19, RPL35, NUP43, NUP155, RPL27A, RPS17, POLR2A, RPS15, RPL5, HSP90AA1, POLR2F, RPS6,
GTF2F1, RPS21, NUP37, XPO1, RPL18, RPL10A, RPS9, RPL30, RPL39, RPS8, AAAS, RPL7A, RPL35A, NUP160, NUP214, RPL28, RPL6, RPL41, RPL26L1, RPL31, RPS16, RPS3, NUP50, TGFB1, HSPA1A,
POLR2J, RPL3L, RPL3, RPL37, RPS25, NUP58, RPL8, RPS3A, NUP35, CLTA, NUP98, RPL36A, RPL12, RPL18A, CPSF4, RPS24, RPS13, DNAJC3, RPL17, IPO5, POLR2L, NUP188, RPS19, RPLP2, RPS26,
RPS5, RPL13, RPS27A, TPR, NUP85, NUP54, RANBP2, POLR2K, RPL29, FAU, RPL7, RPL27, RPL14, RPL34, RPS14
